acetylgalactosaminyl-O-glycosyl-glycoprotein beta-1,6-N-acetylglucosaminyltransferase activity
Xenopus tropicalis, Gene Ontology annotations

Catalysis of the reaction: N-acetyl-beta-D-glucosaminyl-1,3-N-acetyl-D-galactosaminyl-R + UDP-N-acetyl-D-glucosamine = N-acetyl-beta-D-glucosaminyl-1,6-(N-acetyl-beta-D-glucosaminyl-1,3)-N-acetyl-D-galactosaminyl-R + UDP.

Identifier: GO:0047225
Parent terms: is a acetylglucosaminyltransferase activity; is a catalytic activity, acting on a glycoprotein
Aspect: molecular function
Evidence codes: IEA electronic annotation

Genes annotated directly (1):
- XB990816 (provisional ortholog of glucosaminyl (N-acetyl) transferase 3, mucin type): enables, IEA
